GO term: multimerin complex
Species: Mus musculus
Database: Gene Ontology annotations
Description: Glycoprotein complex of the C1q/TNF superfamily involved in cell adhesion. A homotrimer that will combine to form supramolecular Multimerin structures.
Identifier: GO:1990972
Parent terms: is a protein complex involved in cell-matrix adhesion; is a extracellular protein-containing complex; part of elastic fiber
Aspect: cellular component
Evidence codes: ISO sequence orthology; ISS sequence or structural similarity; TAS traceable author statement

Genes annotated directly (2):
- Mmrn1 (multimerin 1): part of, TAS PMID:22566882; ISO
- Mmrn2 (multimerin 2): part of, TAS PMID:22566882; ISS
